Organism: Drosophila melanogaster
Source: Gene Ontology annotations
Aspect: molecular function
Evidence codes: IEA electronic annotation

Genes annotated directly (3):
- Fad2 (Fad2): enables, IEA
- Desat2: enables, IEA
- Desat1: enables, IEA

Further genes annotated to more specific terms (6):
- CG15531 (uncharacterized protein)
- CG17928 (uncharacterized protein)
- CG8630 (uncharacterized protein)
- CG9743 (uncharacterized protein)
- CG9747 (uncharacterized protein)
- Cyt-b5-r (Cytochrome b5-related)

GO term: acyl-CoA desaturase activity
Catalysis of the reaction: acyl-CoA + reduced acceptor + O2 = desaturated-acyl-CoA + acceptor + 2 H2O.
Identifier: GO:0016215
Parent terms: is a oxidoreductase activity, acting on paired donors, with oxidation of a pair of donors resulting in the reduction of molecular oxygen to two molecules of water
Child terms with annotated genes: stearoyl-CoA 9-desaturase activity (7); acyl-CoA (8-3)-desaturase activity (2)
